Organism: Rattus norvegicus
Source: Alliance of Genome Resources disease annotations
Evidence codes: IEA electronic annotation

Associated genes (1):
- Parn (poly(A)-specific ribonuclease): implicated via orthology, IEA based on PARN (Hsa)

Disease: autosomal recessive dyskeratosis congenita 6
A dyskeratosis congenita that has material basis in an autosomal recessive mutation of the PARN gene on chromosome 16p13.12.
Identifier: DOID:0070024
Synonyms: DKCB6
Parent terms: is a Autosomal Recessive Dyskeratosis Congenita
